FLYWCH1 (FLYWCH-type zinc finger 1)
Homo sapiens, ChEA3 tissue library, fibroblast

Content: genes co-expressed with the factor in samples of this tissue

Co-expressed genes (300):
EVI5L, SBF1, FKBP8, LRP3, ZFTRAF1, MIB2, IRF2BP1, PKN1, PPP1R9B, TMEM259, TOM1L2, PITPNM1, ZBTB4, TAOK2, THRA, ABHD17A, PIK3R2, APBB1, ZSWIM8, NBL1, ADD1, PLEKHH3, CLCN7, SUPT5H, NSMF,
ZBTB7B, SLC38A10, KIFC2, UBXN6, STK11, MAP3K10, AP3D1, PGAP6, ZNF316, DVL1, USP20, GAK, RNF40, KIAA0513, PPP6R2, PKD1, SNPH, PWWP2B, SLC4A2, HDAC5, WBP2, AP2A1, SLC22A17, TBKBP1, RNF187,
ZER1, BBC3, TMEM250, GPSM1, ARAP1, FBXW5, SDF4, ADGRB2, CCDC106, GRINA, MAPRE3, ZNF777, TLE5, TMEM129, LONP1, KDM5C, ZBTB22, SQSTM1, PIP5K1C, DNAJB2, PLEKHM2, USF2, CRY2, PHLDA3, NCDN,
LZTS2, ACAP3, CHPF, MAPK3, CHPF2, SLC23A2, ATP9A, FBXO31, STRN4, PPP1R37, LEMD2, WDR81, PPP1R12C, DTX3, BTBD2, SPTAN1, PSAP, IP6K1, GIPC1, GNA11, ESRRA, RAB11FIP3, PPP2R5B, NFKBIL1, ABHD8,
ATP6V0A1, SCYL1, PINK1, GBF1, BRSK1, ARL8A, CIC, SCAF1, TOM1, SLC66A2, SSBP4, PLXNB2, MEGF8, UBC, MFN2, FAM171A2, VPS26B, TNK2, AP5Z1, CDIPT, PHF1, MAP2K2, MLLT6, ZNF205, CDK16,
HLA-A, ABR, ATP6AP1, AGPAT3, SLC12A4, DNAJC5, CORO1B, AKAP8L, TSC22D4, CES2, LRP10, CEP170B, DPP7, GDI1, ABCA2, WRNIP1, DUSP8, RP11-958N24.1, PACS2, FOXK1, MAP7D1, CTSD, GIT1, PI4KA, MAPK8IP3,
CLPTM1, SEPTIN5, PPP2R1A, PEX6, MGAT4B, ADAM15, MAN1B1, CACTIN, VOPP1, NUMA1, VPS51, DUSP26, NUCB1, RABL6, KRTAP5-2, AMFR, PNPLA6, HR, CALM3, KCNAB2, CLIP2, SH3GLB2, SCAP, MROH1, MMP17,
PPP1R16A, EXOC7, ST6GALNAC6, RARA, AKT1, MLLT1, CDC42BPB, ZNF282, TMEM127, CYFIP2, CERCAM, ZNF787, KDM4B, MINK1, EPN1, ARFGAP1, TBC1D10B, STUB1, DGCR2, KBTBD11, PIP4K2B, AMDHD2, EXOC4, TNRC18, ATP6V0E2,
MECP2, TMEM132A, WDTC1, GET3, ZBTB47, METRNL, ZNF358, ZNF512B, VPS18, REXO1, RFNG, GRAMD4, PLCD3, ZNF862, DMPK, NOMO1, TRIR, DMWD, MAST2, RHBDF1, DDX24, VASN, CBX6, HGS, RALGDS,
RUSC2, NAPA, GPC1, NAGLU, CUEDC1, RUSF1, WIZ, MYO18A, SLC35E2B, IPO13, ATF4, MVP, LTBP3, PSD, LZTR1, BCL2L1, SIN3B, MARK4, MPRIP, CSNK1G2, ANKRD9, ZC3H7B, FBRS, ORMDL3, PDZRN3,
MEIS3, ZNF865, CD81, RXRB, NR1H2, LAMA4, FZR1, DAPK3, HECTD4, C8orf82, TMEM63B, CALCOCO1, CDKN1A, TMEM115, ALKBH5, SMPD1, AP2A2, UBA1, RING1, INSYN1, PIK3R1, RNH1, APLP1, SELENOO, RARB,
SPTBN1, GPR137, DLG4, DLX1, PELI3, ASCL5, OSBPL5, UPF1, RETSAT, OTUD5, ADCY6, TBC1D17, TTBK1, PKD1P1, LAMB2, ATXN7L3, SYT11, MAN2B2, GNB2, KIDINS220, MGRN1, LMF2, CBARP, INTS1, BSDC1
